methionyl-tRNA formyltransferase activity
Aspergillus nidulans FGSC A4, Gene Ontology annotations

Catalysis of the reaction: 10-formyltetrahydrofolate + L-methionyl-tRNA + H2O = tetrahydrofolate + N-formylmethionyl-tRNA.

Identifier: GO:0004479
Parent terms: is a hydroxymethyl-, formyl- and related transferase activity; is a catalytic activity, acting on a tRNA
Aspect: molecular function
Evidence codes: IBA biological aspect of ancestor; IEA electronic annotation

Genes annotated directly (1):
- ANIA_05738 (methionyl-tRNA formyltransferase): enables, IBA; IEA
